Organism: Homo sapiens
Source: KEA3, HIPPIE library
Content: binding partners from HIPPIE

Interacting proteins (25):
- ALOX12 (arachidonate 12-lipoxygenase, 12S type)
- BECN1 (beclin 1)
- CEBPA (CCAAT enhancer binding protein alpha)
- CEBPB (CCAAT enhancer binding protein beta)
- COP1 (COP1 E3 ubiquitin ligase)
- DET1 (DET1 partner of COP1 E3 ubiquitin ligase)
- ELAVL1 (ELAV like RNA binding protein 1)
- FOS (Fos proto-oncogene, AP-1 transcription factor subunit)
- FOSL2 (FOS like 2, AP-1 transcription factor subunit)
- HNRNPA1L2 (heterogeneous nuclear ribonucleoprotein A1 like 2)
- ISCA1 (iron-sulfur cluster assembly 1)
- JUNB (JunB proto-oncogene, AP-1 transcription factor subunit)
- MALT1 (MALT1 paracaspase)
- MAP2K1 (mitogen-activated protein kinase kinase 1)
- MAP2K4 (mitogen-activated protein kinase kinase 4)
- MAP2K7 (mitogen-activated protein kinase kinase 7)
- MORC3 (MORC family CW-type zinc finger 3)
- PCDH1 (protocadherin 1)
- PECR (peroxisomal trans-2-enoyl-CoA reductase)
- RASSF8 (Ras association domain family member 8)
- SLAIN2 (SLAIN family member 2)
- STK17B (serine/threonine kinase 17b)
- STK40 (serine/threonine kinase 40)
- TRIB2 (tribbles pseudokinase 2)
- UBE2E1 (ubiquitin conjugating enzyme E2 E1)

Kinase: TRIB1 (tribbles pseudokinase 1)
